Organism: Homo sapiens
Source: miEAA, NPInter mature

microRNAs (26):
hsa-miR-654-3p hsa-miR-1207-3p hsa-miR-3130-3p hsa-miR-25-3p hsa-miR-205-3p hsa-miR-1288-3p hsa-miR-4269 hsa-miR-488-3p hsa-miR-558 hsa-miR-3158-3p hsa-miR-3199 hsa-miR-2110 hsa-miR-193b-3p hsa-miR-185-3p hsa-miR-500a-3p hsa-miR-1179 hsa-miR-541-3p hsa-miR-4283 hsa-miR-3189-3p hsa-miR-486-3p hsa-miR-4302 hsa-miR-4259 hsa-miR-324-3p hsa-miR-22-3p hsa-miR-1306-3p
hsa-miR-661

microRNA set: NHP2
